# negative regulation of relaxation of muscle

Organism: Rattus norvegicus
Source: Gene Ontology annotations
Aspect: biological process
Evidence codes: IEA electronic annotation; ISO sequence orthology

Any process that stops, prevents or reduces the frequency, rate or extent of relaxation of muscle.

Genes annotated directly (5):
- LOC100360522 (ribosomal protein P1-like): involved in, IEA
- Neurog1 (neurogenin 1): involved in, IEA; ISO
- Rplp1 (ribosomal protein lateral stalk subunit P1): involved in, IEA
- Actn3 (actinin alpha 3): involved in, IEA; ISO
- Tifab (TIFA inhibitor): involved in, ISO

Further genes annotated to more specific terms (4):
- Cartpt (CART prepropeptide)
- Pde4b (phosphodiesterase 4B)
- Grk2 (G protein-coupled receptor kinase 2)
- Pde4d (phosphodiesterase 4D)

Identifier: GO:1901078
Synonyms: down regulation of relaxation of muscle; down-regulation of relaxation of muscle; downregulation of relaxation of muscle
Parent terms: is a negative regulation of multicellular organismal process; is a regulation of relaxation of muscle
Regulates: negatively regulates relaxation of muscle
Child terms with annotated genes: negative regulation of relaxation of smooth muscle (2); negative regulation of relaxation of cardiac muscle (2)
